Organism: Homo sapiens
Source: Enrichr library Rare Diseases AutoRIF ARCHS4 Predictions
Set type: genes associated with a disease
Resource: https://amp.pharm.mssm.edu/geneshot/

Genes (200):
PON1, SERPINA1, AGXT, C6, ACSL1, SERPIND1, UGT2B4, CYP4A22, UROC1, MTTP, F12, F13B, CHMP4B, FTCD, NUCB1, PLGLB2, ABCG8, C1orf115, PC, C2, ANPEP, C4BPA, VTN, TMEM63B, CES2,
ITIH1, HPX, LRG1, AKR7A3, ACOT12, GNMT, NR1H4, GBA3, ASGR2, F9, CFHR4, BHMT, CYP2C18, G6PC1, RXRA, ORM1, CYP2B6, C5, UGT2B7, APOF, CYP4F2, AOX1, MTND4P20, HPR, HAO2,
ACSM2B, HPN, SERPINA4, VNN1, C8B, OTC, ALB, AADAC, HNF4A, FGB, BHMT2, APOA5, SLC25A47, HRG, CYP8B1, APOC1, SLC2A2, MAT1A, APOC3, POR, CREB3L3, LPA, ADH6, SEC16B, GYS2,
ANGPTL3, SLC22A7, CFHR5, MBL2, MST1, PCK2, ORM2, APOH, CYP2C9, RP4-608O15.3, TMEM127, FMO5, GCKR, PRODH2, HSD17B6, AFM, AGXT2, TNIP1, ARHGEF10L, RP5-966M1.6, SLCO1B1, DPYS, GJB1, HP, AGT,
PLEKHM2, TOLLIP, SLC39A14, EPHX1, CCL15-CCL14, BAAT, TAT, FGA, RGN, SERPINF2, TF, ACSM2A, CYP2D6, ACAA1, PPP6R2, PLA2G12B, PROC, GLUD1, MOGAT2, CFHR2, CYP4F3, BCL3, CYP2A6, AKR1C4, ARHGEF11,
ADH4, F7, AMBP, CYP4F12, SDS, TMPRSS6, CFB, ABCB11, F2, ARG1, RP11-400G3.5, C3P1, SERPINC1, SELENOP, PAH, PCK1, ADH1C, HPD, HAO1, TDO2, NR1I2, CYP27A1, ITIH4, UGT2B10, C8A,
SAA4, SLC28A1, HGFAC, PCYT2, KNG1, KHK, NAT2, FGL1, SIRPA, GAK, ITIH3, UGT1A3, TMBIM1, EHHADH, OGFR, GLYCTK, MGAT4B, CYP2E1, INHBC, FGG, CPB2, APOC4-APOC2, CFHR3, ANG, ACOX2,
CYP4A11, RBP5, HGD, F11, C3, C9, SLC22A1, GRINA, SLC38A3, TAOK2, APOC2, UGT1A4, F5, ADH1A, PNPLA6, ALDH4A1, FABP1, ENTPD5, ACSM5, C4A, ABCG5, CYP2C8, A1CF, ATXN7L3, PLG

Set: Trichotillomania
